# hypogonadotropic hypogonadism 6 with or without anosmia

Organism: Rattus norvegicus
Source: Alliance of Genome Resources disease annotations
Evidence codes: IEA electronic annotation

A hypogonadotropic hypogonadism that is characterized by autosomal dominant inheritance and has material basis in heterozygous mutation in the FGF8 gene on chromosome 10q24, sometimes in association with mutation in another gene.

Associated genes (1):
- Fgf8 (fibroblast growth factor 8): implicated via orthology, IEA based on FGF8 (Hsa)

Identifier: DOID:0090086
Synonyms: FGF8-RELATED CONDITION; HH6
Parent terms: is a autosomal dominant disease; is a hypogonadotropic hypogonadism
